Atypical juvenile parkinsonism ORPHA:391411
Homo sapiens, Enrichr library Orphanet Augmented 2021

Set type: genes associated with a disease
Resource: http://www.orphadata.org/

Genes (103):
- ABCG4 (ATP binding cassette subfamily G member 4)
- ABI2 (abl interactor 2)
- ADAM22 (ADAM metallopeptidase domain 22)
- ADGRB3 (adhesion G protein-coupled receptor B3)
- AFF4 (ALF transcription elongation factor 4)
- AGAP1 (ArfGAP with GTPase domain, ankyrin repeat and PH domain 1)
- AKAP11 (A-kinase anchoring protein 11)
- ALS2 (alsin Rho guanine nucleotide exchange factor ALS2)
- APC (APC regulator of Wnt signaling pathway)
- APLP1 (amyloid beta precursor like protein 1)
- ARHGAP21 (Rho GTPase activating protein 21)
- ASTN1 (astrotactin 1)
- ATRNL1 (attractin like 1)
- BSN (bassoon presynaptic cytomatrix protein)
- BTRC (beta-transducin repeat containing E3 ubiquitin protein ligase)
- CAMSAP1 (calmodulin regulated spectrin associated protein 1)
- CAMSAP2 (calmodulin regulated spectrin associated protein family member 2)
- CDC42BPA (CDC42 binding protein kinase alpha)
- CDK5R2 (cyclin dependent kinase 5 regulatory subunit 2)
- CHD5 (chromodomain helicase DNA binding protein 5)
- CHN1 (chimerin 1)
- CLASP2 (cytoplasmic linker associated protein 2)
- CLVS2 (clavesin 2)
- CNTN2 (contactin 2)
- CSPG5 (chondroitin sulfate proteoglycan 5)
- DCLK2 (doublecortin like kinase 2)
- DLG2 (discs large MAGUK scaffold protein 2)
- DNAJC6 (DnaJ heat shock protein family (Hsp40) member C6)
- DOCK3 (dedicator of cytokinesis 3)
- DYNC1H1 (dynein cytoplasmic 1 heavy chain 1)
- DYNC1I1 (dynein cytoplasmic 1 intermediate chain 1)
- DYNC1LI2 (dynein cytoplasmic 1 light intermediate chain 2)
- ERC2 (ELKS/RAB6-interacting/CAST family member 2)
- FAM171B (family with sequence similarity 171 member B)
- GABRG2 (gamma-aminobutyric acid type A receptor subunit gamma2)
- GAD1 (glutamate decarboxylase 1)
- GRIA2 (glutamate ionotropic receptor AMPA type subunit 2)
- GRM5 (glutamate metabotropic receptor 5)
- HS6ST3 (heparan sulfate 6-O-sulfotransferase 3)
- ITSN1 (intersectin 1)
- JPH3 (junctophilin 3)
- KCNC1 (potassium voltage-gated channel subfamily C member 1)
- KCNIP4 (potassium voltage-gated channel interacting protein 4)
- KCTD16 (potassium channel tetramerization domain containing 16)
- KIAA1549 (KIAA1549)
- KIDINS220 (kinase D interacting substrate 220)
- KIF1B (kinesin family member 1B)
- KIF3A (kinesin family member 3A)
- KIF5A (kinesin family member 5A)
- MAGI3 (membrane associated guanylate kinase, WW and PDZ domain containing 3)
- MAP1B (microtubule associated protein 1B)
- MAP2 (microtubule associated protein 2)
- MAPK4 (mitogen-activated protein kinase 4)
- MTCL1 (microtubule crosslinking factor 1)
- MTMR7 (myotubularin related protein 7)
- MYH10 (myosin heavy chain 10)
- NBEA (neurobeachin)
- NDRG4 (NDRG family member 4)
- NLGN1 (neuroligin 1)
- NLK (nemo like kinase)
- NMNAT2 (nicotinamide nucleotide adenylyltransferase 2)
- NOS1AP (nitric oxide synthase 1 adaptor protein)
- NSG2 (neuronal vesicle trafficking associated 2)
- OPCML (opioid binding protein/cell adhesion molecule like)
- PCLO (piccolo presynaptic cytomatrix protein)
- PNMA2 (PNMA family member 2)
- PODXL (podocalyxin like)
- PPM1E (protein phosphatase, Mg2+/Mn2+ dependent 1E)
- PREPL (prolyl endopeptidase like)
- PTPN11 (protein tyrosine phosphatase non-receptor type 11)
- PURG (purine rich element binding protein G)
- RAB6B (RAB6B, member RAS oncogene family)
- REEP1 (receptor accessory protein 1)
- RGS7 (regulator of G protein signaling 7)
- RNF182 (ring finger protein 182)
- SCN8A (sodium voltage-gated channel alpha subunit 8)
- SCRT1 (scratch family transcriptional repressor 1)
- SEPTIN3 (septin 3)
- SH3GL2 (SH3 domain containing GRB2 like 2, endophilin A1)
- SLC6A17 (solute carrier family 6 member 17)
- SLC8A2 (solute carrier family 8 member A2)
- SNAP25 (synaptosome associated protein 25)
- SNAP91 (synaptosome associated protein 91)
- SNCB (synuclein beta)
- SPAG9 (sperm associated antigen 9)
- SPIRE1 (spire type actin nucleation factor 1)
- STXBP1 (syntaxin binding protein 1)
- STXBP5L (syntaxin binding protein 5L)
- SULT4A1 (sulfotransferase family 4A member 1)
- SYNJ1 (synaptojanin 1)
- SYT1 (synaptotagmin 1)
- TANC2 (tetratricopeptide repeat, ankyrin repeat and coiled-coil containing 2)
- TAOK1 (TAO kinase 1)
- TMEM151B (transmembrane protein 151B)
- TMEM59L (transmembrane protein 59 like)
- TP53BP1 (tumor protein p53 binding protein 1)
- TRIM37 (tripartite motif containing 37)
- TRPC1 (transient receptor potential cation channel subfamily C member 1)
- TTLL7 (tubulin tyrosine ligase like 7)
- UNC13A (unc-13 homolog A)
- WDR47 (WD repeat domain 47)
- YWHAG (tyrosine 3-monooxygenase/tryptophan 5-monooxygenase activation protein gamma)
- ZDHHC22 (zDHHC palmitoyltransferase 22)
